# LINC02088

Organism: Homo sapiens
Source: Enrichr library lncHUB lncRNA Co-Expression
Set type: genes whose expression correlates most with the named gene across public RNA-seq samples
Resource: https://amp.pharm.mssm.edu/lnchub/

Genes (100):
POLE4 SLC61A1 NACA2 HRAS GARIN2 CENPBD1P ATP6V1F RAB38 SNX8 ATP6V1E1 POLR2E DUS2 CDK5 PMFBP1 MCOLN1 FAM209A TRPV2 EMP3 MECR VPS18 AARSD1 PMEL AMDHD2 HNRNPCL2 TSR3
C6orf47 SLC3A2 PTGES3L-AARSD1 CHCHD6 AKIP1 ALX1 TRAPPC2L BIN3 CTU2 HMOX2 ESS2 VAT1 HACL2 GSTO1 COMMD4 CD2BP2 CEMP1 TOM1 DDX28 SRRD GPATCH3 PTTG2 MC1R TIMM22 PPIAL4A
SOX10 MFSD12 UROD PRPS1L1 DRAP1 PANK4 BRMS1 FDX2 PES1 CMC2 TCF25 GATB PPIAL4E C10orf90 PARVB WDR46 TIMM10 ATP5MGL CLCN7 RNH1 NTMT1 MAD1L1 DDX19A RRP1 JOSD2
SLC66A1 PSMD9 GLMP PPIAL4F SART1 MAP1LC3B2 PPT2 CC2D1B VPS33B MRPL28 HNRNPCL1 UBE2L5 TMEM208 ACOT7 VPS4A C16orf95 RENBP PPIAL4D ERCC2 ANP32D CD63 SMIM29 NEDD8-MDP1 GPR143 DEF8
